microRNA set: NGDN
Species: Homo sapiens
Database: miEAA, NPInter mature

microRNAs (50):
hsa-miR-101-3p, hsa-miR-1224-3p, hsa-miR-1247-5p, hsa-miR-1255a, hsa-miR-1255b-5p, hsa-miR-126-3p, hsa-miR-1265, hsa-miR-1266-5p, hsa-miR-1281, hsa-miR-1284, hsa-miR-130b-3p, hsa-miR-16-2-3p, hsa-miR-183-3p, hsa-miR-1915-3p, hsa-miR-195-3p, hsa-miR-203a-3p, hsa-miR-216a-3p, hsa-miR-300, hsa-miR-3142, hsa-miR-3155a, hsa-miR-3184-5p, hsa-miR-330-3p, hsa-miR-337-3p, hsa-miR-371a-3p, hsa-miR-381-3p,
hsa-miR-382-5p, hsa-miR-4268, hsa-miR-4270, hsa-miR-4279, hsa-miR-455-3p, hsa-miR-484, hsa-miR-497-3p, hsa-miR-500a-3p, hsa-miR-510-5p, hsa-miR-545-3p, hsa-miR-548c-3p, hsa-miR-548l, hsa-miR-548n, hsa-miR-548p, hsa-miR-551b-3p, hsa-miR-574-3p, hsa-miR-590-3p, hsa-miR-613, hsa-miR-664a-3p, hsa-miR-668-3p, hsa-miR-6835-3p, hsa-miR-708-3p, hsa-miR-758-3p, hsa-miR-760, hsa-miR-767-3p
